neurogenesis
Drosophila melanogaster, Gene Ontology annotations

Generation of cells within the nervous system.

Identifier: GO:0022008
Synonyms: nervous system cell generation
Parent terms: is a cell differentiation; part of nervous system development
Child terms with annotated genes: gliogenesis (83); generation of neurons (822)
Aspect: biological process
Further genes annotated only to more specific terms: 848
Evidence codes: IBA biological aspect of ancestor; IDA direct assay; IEA electronic annotation; IGI genetic interaction; IMP mutant phenotype

Genes annotated directly (14):
- dgrn (degringolade): involved in, IGI with E(spl)m8-HLH PMID:21486924
- E(z) (Enhancer of zeste): involved in, IMP PMID:17287254
- Egfr (Epidermal growth factor receptor): involved in, IGI with Myc PMID:17898168
- gsb (gooseberry): involved in, IGI with gsb-n PMID:23886579; IMP PMID:23886579
- gsb-n (gooseberry-neuro): involved in, IGI with gsb PMID:23886579
- klu (klumpfuss): involved in, IMP PMID:22745313
- lute (lute): involved in, IMP PMID:18855900; IBA
- Myc (Myc): involved in, IGI with Egfr PMID:17898168
- Pc (Polycomb): involved in, IMP PMID:17287254
- Sce (Sex combs extra): involved in, IMP PMID:17287254
- Scm (Sex comb on midleg): involved in, IMP PMID:17287254
- Su(z)12 (Su(z)12): involved in, IMP PMID:17287254
- Trm7-32 (tRNA methyltransferase 7-32): involved in, IDA PMID:36720500; IEA
- Trm7-34 (tRNA methyltransferase 7-34): involved in, IDA PMID:36720500; IEA

Genes annotated directly: involved in, IEA (7):
- InR (Insulin-like receptor)
- Pvr (PDGF- and VEGF-receptor related)
- sev (sevenless)
- Eph (Eph receptor tyrosine kinase)
- Wsck (wsck)
- sick (sickie)
- otk (off-track)

Genes annotated directly: involved in, IBA (5):
- axed (axundead)
- bnl (branchless)
- CG17068 (uncharacterized protein)
- htt (huntingtin)
- inaE (inactivation no afterpotential E)
